ether hydrolase activity
Xenopus tropicalis, Gene Ontology annotations

Catalysis of the hydrolysis of an ether bond, -O-.

Identifier: GO:0016803
Parent terms: is a hydrolase activity, acting on ether bonds
Child terms with annotated genes: epoxide hydrolase activity (6); leukotriene-A4 hydrolase activity (1); alkenylglycerophosphocholine hydrolase activity (2)
Aspect: molecular function
Evidence codes: IEA electronic annotation

Genes annotated directly (2):
- LOC105946059 (epoxide hydrolase 1): enables, IEA
- ephx1 (epoxide hydrolase 1, microsomal (xenobiotic)): enables, IEA

Further genes annotated to more specific terms (6):
ephx4, tmem86a, ephx3, tmem86b, lta4h, ephx2
